Organism: Homo sapiens
Source: Harmonizome dataset GO Biological Process Annotations 2025
Set type: biological process
Association: gene-biological process associations from curated gene annotations
Measurement: association by literature curation

Genes (17):
- CLEC12A (C-type lectin domain family 12 member A)
- DCAF15 (DDB1 and CUL4 associated factor 15)
- HLA-E (major histocompatibility complex, class I, E)
- IL12A (interleukin 12A)
- IL12B (interleukin 12B)
- IL23A (interleukin 23 subunit alpha)
- KLRC1 (killer cell lectin like receptor C1)
- KLRC2 (killer cell lectin like receptor C2)
- KLRC3 (killer cell lectin like receptor C3)
- KLRD1 (killer cell lectin like receptor D1)
- LEP (leptin)
- MICA (MHC class I polypeptide-related sequence A)
- PIBF1 (progesterone immunomodulatory binding factor 1)
- PRDM1 (PR/SET domain 1)
- PTPN22 (protein tyrosine phosphatase non-receptor type 22)
- TYROBP (transmembrane immune signaling adaptor TYROBP)
- ZNF683 (zinc finger protein 683)

Gene set: regulation of natural killer cell activation
Any process that modulates the frequency, rate or extent of natural killer cell activation. (Gene Ontology, GO_0032814)
Link: http://amigo.geneontology.org/amigo/term/GO:0032814
